# regulation of synaptic vesicle exocytosis

Organism: Homo sapiens
Source: Harmonizome dataset GO Biological Process Annotations 2023
Set type: biological process
Association: gene-biological process associations from curated gene annotations
Measurement: association by literature curation

Any process that modulates the frequency, rate or extent of synaptic vesicle exocytosis. (Gene Ontology, GO_2000300)

Genes (19):
- DTNBP1 (dystrobrevin binding protein 1)
- FMR1 (fragile X messenger ribonucleoprotein 1)
- LRRK2 (leucine rich repeat kinase 2)
- NLGN1 (neuroligin 1)
- PREPL (prolyl endopeptidase like)
- RAB3GAP1 (RAB3 GTPase activating protein catalytic subunit 1)
- RAB5A (RAB5A, member RAS oncogene family)
- RAP1A (RAP1A, member of RAS oncogene family)
- RAP1B (RAP1B, member of RAS oncogene family)
- RAP1BL (RAP1B like (pseudogene))
- RIMS1 (regulating synaptic membrane exocytosis 1)
- RIMS2 (regulating synaptic membrane exocytosis 2)
- RIMS3 (regulating synaptic membrane exocytosis 3)
- RIMS4 (regulating synaptic membrane exocytosis 4)
- SEPTIN5 (septin 5)
- SLC4A8 (solute carrier family 4 member 8)
- SNAPIN (SNAP associated protein)
- SYN1 (synapsin I)
- VPS18 (VPS18 core subunit of CORVET and HOPS complexes)

Link: http://amigo.geneontology.org/amigo/term/GO_2000300
